Phenotype: resistance to chemicals: decreased (sodium acetate)
Species: Saccharomyces cerevisiae S288C
Database: Saccharomyces Genome Database phenotype annotations
Parent terms: is a resistance to chemicals: decreased

Genes whose perturbation gives this phenotype (33):
- AGC1 (citrin): null, heterozygous diploid, systematic mutation set PMID:24360837
- CIR2 (electron-transferring-flavoprotein dehydrogenase): null, heterozygous diploid, systematic mutation set PMID:24360837
- CMD1 (calmodulin): null, heterozygous diploid, systematic mutation set PMID:24360837
- DED81 (asparagine--tRNA ligase DED81): null, heterozygous diploid, systematic mutation set PMID:24360837
- GCD1 (translation initiation factor eIF2B subunit gamma): null, heterozygous diploid, systematic mutation set PMID:24360837
- GCD2 (translation initiation factor eIF2B subunit delta): null, heterozygous diploid, systematic mutation set PMID:24360837
- GCD6 (translation initiation factor eIF2B catalytic subunit epsilon): null, heterozygous diploid, systematic mutation set PMID:24360837
- GCD7 (translation initiation factor eIF2B subunit beta): null, heterozygous diploid, systematic mutation set PMID:24360837
- GIS4 (Gis4p): null, heterozygous diploid, systematic mutation set PMID:24360837; null, homozygous diploid, systematic mutation set PMID:24360837
- GPM3 (phosphoglycerate mutase family protein GPM3): null, heterozygous diploid, systematic mutation set PMID:24360837
- HAL5 (protein kinase HAL5): null, heterozygous diploid, systematic mutation set PMID:24360837; null, homozygous diploid, systematic mutation set PMID:24360837
- HTZ1 (histone H2AZ): null, heterozygous diploid, systematic mutation set PMID:24360837
- PEX32 (Pex32p): null, heterozygous diploid, systematic mutation set PMID:24360837
- POL32 (DNA polymerase delta subunit POL32): null, homozygous diploid, systematic mutation set PMID:24360837
- POP1 (ribonuclease P/MRP protein subunit POP1): null, heterozygous diploid, systematic mutation set PMID:24360837
- POP3 (Pop3p): null, heterozygous diploid, systematic mutation set PMID:24360837
- POP4 (RNase P/RNase MRP complex subunit): null, heterozygous diploid, systematic mutation set PMID:24360837
- POP7 (ribonuclease P/MRP protein subunit POP7): null, heterozygous diploid, systematic mutation set PMID:24360837
- RIT1 (tRNA A64-2'-O-ribosylphosphate transferase): null, heterozygous diploid, systematic mutation set PMID:24360837
- RPC25 (DNA-directed RNA polymerase III subunit RPC25): null, heterozygous diploid, systematic mutation set PMID:24360837
- RPO31 (DNA-directed RNA polymerase III core subunit RPO31): null, heterozygous diploid, systematic mutation set PMID:24360837
- RPR2 (ribonuclease P protein subunit RPR2): null, heterozygous diploid, systematic mutation set PMID:24360837
- RSP5 (NEDD4 family E3 ubiquitin-protein ligase): reduction of function, classical genetics PMID:29106511
- SAT4 (serine/threonine protein kinase SAT4): null, homozygous diploid, systematic mutation set PMID:24360837
- SIN4 (Sin4p): null, heterozygous diploid, systematic mutation set PMID:24360837
- SRO7 (Rab GTPase-binding protein SRO7): null, homozygous diploid, systematic mutation set PMID:24360837
- STE2 (alpha-factor pheromone receptor STE2): null, heterozygous diploid, systematic mutation set PMID:24360837
- SVP26 (Svp26p): null, heterozygous diploid, systematic mutation set PMID:24360837
- TIM18 (Tim18p): null, heterozygous diploid, systematic mutation set PMID:24360837
- TUP1 (chromatin-silencing transcriptional regulator TUP1): null, heterozygous diploid, systematic mutation set PMID:24360837
- YDL152W: null, heterozygous diploid, systematic mutation set PMID:24360837
- YOR008C-A (uncharacterized protein): null, heterozygous diploid, systematic mutation set PMID:24360837; null, homozygous diploid, systematic mutation set PMID:24360837
- ZNG1 (GTP-dependent zinc transferase): null, homozygous diploid, systematic mutation set PMID:24360837
